Congenital articular rigidity
Homo sapiens, Enrichr library Rare Diseases AutoRIF ARCHS4 Predictions

Set type: genes associated with a disease
Resource: https://amp.pharm.mssm.edu/geneshot/

Genes (200):
PXDC1, SERPINA5, COL6A2, SEC16B, TNS3, COL3A1, CPB2, ABCC6, EPHX1, CD63, STOM, ADH6, PAH, CTHRC1, APOC4-APOC2, ORM1, VASN, SSC5D, CFB, MVP, SLC39A14, CYP11B1, GAS6, LOX, LAMP1,
SNTB1, SERPINF1, SMPD1, EVA1A, OSMR, SERPINA11, LTBP2, CYP17A1, PODN, LMNA, F11, CD151, MYLK, IGFBP6, P3H1, APOA2, PRODH2, AGXT, MLXIPL, NR5A1, PLOD1, LRP1, ORM2, ASGR2, SCARF2,
COL27A1, MMP14, AOX1, F5, TMBIM1, TF, CREB3L1, H6PD, GJB1, LAMC1, NOMO2, HYAL1, LOXL1, LPIN3, DAB2, EVC, ASGR1, FKBP9, A2M, LRRC32, C5, GCKR, FKBP10, CD248, SERPINA1,
ANXA5, UGT2B10, ADGRA2, C4A, POR, C1R, IL1R1, SLC12A4, ADAMTS2, ITGA1, HEG1, AVPR1A, ILK, HNF4A, RARRES2, MST1P2, HEXB, MYL9, LEPROT, MMP2, FBLN2, PDCD1LG2, BMP1, CCDC80, ITIH2,
SERPIND1, TPP1, EMILIN1, MRGPRF, ENG, FNDC3B, ALB, CKAP4, SPARC, NUCB1, TRAM2, SLC40A1, MRC2, FGL1, SERPINH1, COL6A1, SERPINA7, NID1, SLC39A13, SPOCD1, TSPAN4, TIMP2, COL6A3, APOH, C1S,
COL12A1, COL1A2, PCK2, GRN, F10, SERPINF2, TGFB1I1, HNMT, HPN, MAT1A, ANO6, PARVA, FMO5, CYB5R3, ITIH1, PROC, FTL, PIPOX, C4B, CFI, G6PC1, TAGLN, ANG, F7, DRAM1,
SLC38A3, SEC23A, APOM, PROS1, ATRN, RCN3, MXRA8, EHD2, HSD3B2, FN1, FBLN5, FTCD, NAGLU, LAMB1, FSTL1, COL5A1, IGFBP4, PCOLCE, DDR2, KANK2, FAM114A1, AHSG, HGD, ITIH3, EFEMP2,
SRPX, C3, CFH, SEMA4G, COL16A1, F2, AMBP, ACOX2, OAF, ECM1, PCSK6, SELENOP, TGFBR2, FBN1, PDGFRB, SLC13A5, MST1, LAMB2, RRBP1, AGT, SERPING1, LOXL2, EPAS1, ITGB5, APOC1
